Organism: Homo sapiens
Source: Harmonizome dataset InterPro Predicted Protein Domain Annotations
Set type: protein domain
Association: protein-protein domain associations by sequence similarity to domain signatures
Measurement: association by computational motif search

Genes (7):
TARS1 OLA1 DRG1 DRG2 MRPL39 TARS2 TARS3

Gene set: TGS-like
Link: https://www.ebi.ac.uk/interpro/entry/IPR012676
